# Oxidative phosphorylation(Mus musculus)

Organism: Mus musculus (genes given as human orthologs)
Source: Harmonizome dataset WikiPathways Pathways 2014
Set type: pathway

Genes (53):
NDUFS3 ATP5PD ATP5PO NDUFC2 MT-ND2 NDUFB9 NDUFB10 ATP5MC3 NDUFA8 ATP5MC1 NDUFA7 NDUFS1 NDUFA10 ATP5PB MT-ND4 ATP5F1A NDUFS6 NDUFA9 ATP6AP1 NDUFS4 COXFA4L2 NDUFA6 NDUFS7 NDUFV1 ATP5PF
ATP5F1B DMAC2L ATP6AP2 NDUFS8 NDUFB7 MT-ND5 NDUFA2 NDUFA5 NDUFB5 NDUFV3 ATP5MG NDUFB2 NDUFA3 COXFA4 NDUFS2 MT-ND1 ATP5MC2 NDUFC1 MT-ND3 NDUFA11 MT-ATP6 MT-ND6 ATP5F1D NDUFV2 ATP5MF
MT-ND4L NDUFB8 NDUFB6

Link: http://www.wikipathways.org/instance/WP1248_r69092
